Organism: Homo sapiens
Source: Blood transcription modules (Li and others, 2014)

Genes (16):
BTK, CD180, CDK14, CELSR1, CIITA, CPNE5, FAM30A, FCMR, HLA-DOA, IGHA1, IGHG1, LOC284749, MEF2C, PAWR, TLR10, TPD52

Module: enriched in B cells (IV) (M47.3)
